Cortical amygdalar area, anterior part
Mus musculus (genes given as human orthologs), Harmonizome dataset Allen Brain Atlas Adult Mouse Brain Tissue Gene Expression Profiles

Set type: tissue
Association: gene-tissue associations by differential expression of gene across tissues
Measurement: gene expression by in situ hybridization

High expression (855):
FXN, PRSS21, MORN2, CYP3A7, SNIP1, NIPBL, ACTL6B, PIGM, ZCCHC18, TNFAIP3, TCEAL9, CRISP2, HLTF, MUCL3, CFAP119, SELE, TCF23, MDH1B, PRPF19, NUP43, KLK12, PSAP, BCL9, TMEM213, PBLD,
RAC1, PCDH11X, ALKBH2, TBPL1, SLC67A2, SKP1, SOAT2, NT5DC2, TMEM120B, DMRTB1, RBM41, NANP, FUT2, DLG5, EIF4G3, GPATCH1, EIF4G1, TMIE, GPRC6A, GLRA3, SLC44A3, KREMEN2, PLD3, PXMP2, ZNF483,
GNPAT, RAB19, GMDS, PROC, PABPN1L, CASZ1, CSE1L, SPACA1, SIM1, AP2A2, RAB11FIP3, MACC1, RXRG, MIA2, PNCK, PRR15L, SLF2, SCN5A, PDE6A, SLC43A1, SLC25A23, CD209, SQOR, VLDLR, MRPS18C,
MAD2L1BP, AP5M1, GTF2F1, COPS8, SLC25A26, ERBB4, AMIGO3, SLC35G6, STAC2, SDCBP2, TFPT, RNASEK, PIWIL1, CCDC93, GABRB1, KYNU, E2F2, SNCB, CLDN10, LPIN3, TBP, NDN, PTBP3, VEGFC, MAP3K12,
SLC31A2, NUDCD3, AFG3L2, PAQR3, CDON, CSTF2, IL2RG, WDR19, FNDC3A, TRAPPC6B, AFP, FAM111A, LARS1, TEKT3, C4orf17, IGSF8, SPTBN4, RNPEPL1, NHLRC2, EIPR1, CCDC159, MTCL3, FAHD1, RNF25, SV2A,
LMO7, MRPL44, LRBA, MCOLN2, ATP6V0B, LIME1, ZBTB7C, MRGPRX2, COXFA4L3, KCNJ16, SLC34A2, CELF3, ASIC2, CA8, SYN2, PXN, NTAN1, ATF6, KDELR1, EMC4, NELL2, YLPM1, ANKS4B, ALDH6A1, GDF1,
ERN2, KRT24, CRIM1, TSPYL1, ERLIN1, CUL1, SLC52A2, METAP2, ACY1, TMEM68, ZWINT, ZGPAT, KIFC2, CYP2E1, DHRS11, BCCIP, SMYD3, C11orf58, TCP1, POLR2B, LANCL2, RPL19, SMAGP, SORCS2, WDR43,
TRAPPC2L, NLE1, NME3, PACSIN1, RCC1L, SEPTIN6, RNF167, FBXO16, KTI12, PPP1R7, MST1R, PTPRN2, SOCS5, PRPH, LOC102288414, GNL3L, PRNP, RBKS, TOX3, CNBP, PLAC1, CHMP4C, CRISP1, PRR12, BCL9L,
ADCY6, DDX25, NLGN3, IFNAR1, UVSSA, LAT2, TMEM179, ZFP28, SCGB3A2, GPS2, BAZ1B, PRR14, SWI5, KPRP, CDH16, PAK3, FNBP4, MEF2B, POMK, PRSS46P, WNT1, AP2S1, HNRNPDL, ROR2, MARCKSL1,
PDSS1, ANTXRL, CLSTN3, ATP6V0C, GATA3, DCUN1D3, SSBP2, RNASE12, CSPG4, FCSK, CPNE6, PCDHA4, RTL3, ANXA10, ZSWIM1, SELENOW, BDH2, HENMT1, ZNF638, FASTKD3, MBOAT7, NLRP4, PSMD10, KDF1, SF3A1,
ALDH3A2, TFAP2A, PTPN6, NMI, LIPI, SNURF, AEBP2, GTF2H1, SYT13, PSD, TRIM26, LAS1L, MRPL58, CD2AP, NUCKS1, THOC3, RAD51AP1, YOD1, FBXW9, CDC42EP5, SHCBP1L, SAA1, HMG20B, CAPN9, GTSF1L,
ADGRL3, TRUB1, MSX2, ANTXR2, MANEA, JUN, SLC25A22, CENPM, RPRM, UBL4A, ADM, ANKZF1, NANOS2, ENTR1, IL17B, SGCE, AUP1, ZFAND3, GIN1, ANK3, CPSF3, NOP16, NLGN2, WNT9A, INHA,
UHRF1, ST14, KDM8, TSPAN10, CFAP95, GTF2F2, MRPS31, ADGRB3, GNRH1, PCGF1, TRA2A, SRPK1, PFDN1, CCDC42, SESN3, CCDC122, AURKC, POFUT4, ERCC6L, BEX1, BOP1, RUNX1T1, SLC22A12, TRAM1, POGLUT2,
KCNF1, AADAT, MTPAP, HRAS, TSR3, ATP6AP1, PAH, TMEM52, CFB, CAMK2D, CLCA1, DHX30, SIX1, MACIR, TWIST1, CCDC59, AURKB, RNF130, TSGA10IP, APOF, BLOC1S1, ATP2B4, SH3PXD2B, LCK, B4GALT6,
PSMB8, SLITRK5, LYPD1, UCP2, BIK, ADCY3, UMOD, IMPG2, ZBTB22, RNF214, SSH3, CDK5R1, HNRNPK, DUSP26, ANGEL1, PICK1, ZNRF2, SMIM8, SDC3, SORBS2, HES5, RAD54B, PNRC2, FKRP, CA13,
CDHR1, SEZ6L, TEX38, PTGER4, DMBT1, NEDD8, NAB1, ANKS1B, ANAPC13, XRCC6, EEFSEC, SLCO2B1, ANGPTL7, F13B, FJX1, NDUFAF3, ERGIC1, ABL1, GALNT11, SPTLC1, SFXN2, DEUP1, AHSG, MRPL52, ZC3H10,
SH2B1, PQBP1, ZNF12, MCAT, CFAP251, MANSC1, RNFT2, SGMS2, PSMB5, LMTK3, BMPR2, EPHA6, GOLPH3L, NMT2, TIMM50, SHLD2, MYT1L, GNB1L, AMZ2, PROZ, ITFG1, RAB20, HAND1, NT5C3B, HMG20A,
EDDM3B, TMLHE, RTN1, PTH1R, GINS4, SPON2, SEMA6B, EPX, ABTB1, TMC4, OMA1, TRIB2, ABCG2, VPS16, FBXO43, LRRIQ3, LRP3, MFAP2, RGL1, DBN1, LOC728763, YWHAG, ABCA8, RBM39, DPEP1,
FBXL2, PLEKHA1, ZNF354A, PUM1, GBP4, BANP, GCC2, MCEE, BLCAP, KRT1, CMPK1, SSTR5, MRRF, HNRNPD, ELMO3, FLRT3, NUTF2, ACOT8, ILDR1, ANKMY1, ACTR2, CPLANE1, AP2M1, MYO1E, IFT20,
LRRC18, FLVCR1, FSAF1, LRRC25, SLC41A3, PKIG, MRPL27, SLC16A8, EIF4EBP3, IGFBPL1, CLEC11A, RHBDF2, ST8SIA6, PADI6, WDR13, UQCRC2, TMA16, IL25, FNDC7, STAT5B, KIAA0825, SLC25A43, CNGA1, SLC16A14, NIM1K,
RCC1, VPS26B, GNAZ, USP24, STIM1, SPMIP5, THUMPD1, SDHAF2, IFT56, EVC, KRT80, TAPBPL, TRIM63, FAM241B, GPA33, MYCBP, CABP5, ANKMY2, MAP3K6, PLEKHF1, RPL21, FBXL16, HOXB1, CCDC14, SEC14L3,
MFNG, NPEPPS, RASGEF1A, LIPG, NPAS4, EIF4ENIF1, ELK3, B3GALNT1, ZBTB49, ABHD5, KIN, LPAR2, UBL5, MAFB, ZNF366, MBL2, CARM1, MSL1, CBX5, CTNNA2, LIMD2, PNLIPRP2, TIPIN, CFAP20, EIF4G2,
KRAS, MACO1, TLCD3A, SLC44A4, ROBO4, KCNV2, SLC51A, PPP6R3, SSR4, OCLN, SNRNP27, ALDH18A1, MYH11, SLC23A1, EIF5A, SCN3B, PPP2CA, MELTF, ADAMTS13, ERLEC1, ATF4, TADA1, LILRA5, MS4A3, CLK4,
CEP15, UBE2H, TPP1, CSMD3, GRHL1, MAPK9, PRKCQ, OTOL1, CCL2, HTR2A, SCLY, GNB2, SLC25A38, CDK7, PNISR, SOST, POMGNT2, CRTC2, WFIKKN2, INPP1, MS4A13, KRTAP13-2, C11orf65, RAB27A, STX12,
ZCCHC9, GDF6, SMC4, HNRNPC, MPDU1, SGF29, RGL2, LRFN5, MYF6, RUBCNL, DNAH10, RBM34, POU2AF1, AASDHPPT, RGS7, PUS10, EMG1, GDF7, UNC5D, RPS15, YIPF5, ATP6V0A2, LEFTY1, FMO2, FOXL1,
SCG2, SPMIP10, MACROD1, TMEM248, CCDC63, VPS37B, TSPOAP1, RPS16, TCIM, BNIP2, SERPINA1, LRRC69, SHC2, TRPA1, PCDHA12, SELENOT, RPS7, DDX3Y, TSPAN7, INTS13, JAGN1, RRP36, FCGR1A, COL6A2, CHCHD6,
SCP2, P4HA2, MYBPC3, HBS1L, APLN, CCDC137, HSF1, RMND1, SYTL1, DESI2, TACR1, RAB12, AGK, NPAT, DENR, ARL13B, RSL24D1, MIOS, HSPB7, NCSTN, CCIN, TRAM1L1, SUPT5H, APOA2, COPG1,
CAPN13, ATP6V0D2, ACAP3, EYA2, CA5A, AP1S1, EPHX3, B4GALT3, DET1, MEP1A, MRPL1, SERP2, GADD45G, IRAK3, FOXJ3, RAB2A, SHMT2, GRIK1, CHD3, CHRNE, GCGR, PECR, PDXP, CDC37, ARGLU1,
SMPD4, CFAP206, CCRL2, INO80C, PRKAB1, PGBD1, NOL11, VIL1, PEX3, OR5A1, PPM1G, KBTBD4, CWC22, HSD17B2, FGF2, NNMT, FABP3, ZNF524, C19orf25, MYLIP, BROX, KRT27, AVEN, HAUS3, AP3M2,
TEK, YIPF4, TINAGL1, USP16, IGFBP1, OSGEP, FBXO8, ZNF606, FIZ1, TMEM168, ZNF623, MYCL, ULK4, IGBP1, SLC46A3, SH2D3C, UPP1, CCR5, NUP188, PLCZ1, NUDC, COL6A6, HMOX2, ENPP5, ZSWIM3,
OTUD6A, BUB1, ACVR2A, EIF4EBP2, P2RY12, IRX1, DSG1, RARG, KIF23, TASP1, OSGIN1, TNFAIP6, MYLK3, AGPAT1, COMMD5, NANS, WBP4, TRIM28, ELOVL4, FAM110A, RNF121, REEP5, CCNB1, CER1, ADGRG4,
ZNF25, COMMD3-BMI1, SMCR8, TMEM11, TMEM35A, CD3D, BORCS8, CCKAR, SLCO4A1, IGF2BP1, MMP28, GET4, PHF12, DNAJB4, PSMB10, SAT2, BRIP1, SLC30A8, GJB2, DACH2, MYBBP1A, ANKRD40, PARD3B, TJP1, TMEM126A,
SKAP2, EMILIN1, SERPINA6, HECTD2, KLK10, CSTPP1, SCRN1, PLEKHG4, NACA, TWF1, EXOSC5, BCL2L12, PRKCZ, MTHFD1L, RANGAP1, EGLN2, RAI2, OAZ3, TMEM140, MTRF1L, WNT3A, ATP6V1B1, ATP5MC1, LY6H, HINFP,
CDK19, GARIN1B, C5orf52, EIF3B, DCTPP1, NFXL1, LENEP, SLC28A2, TMEM218, AGTR1, KANSL1L, MEST, POGK, MCM3AP, TEP1, PGM5, MDP1, RLIG1, FLI1, PARD3, ARF1, RPS6KA2, CCNH, IFT70A, CRABP2,
NXNL1, GMEB1, ACBD7, PFAS, DHRS4

Low expression (724):
ZSWIM5 HAS2 ATR ZFP36L2 CPVL TPD52L2 TLR5 ZNF260 AZIN2 TP63 FGD3 ZBTB40 TIFA TBCD ATP11A MTMR1 LETM2 TP53BP2 KNSTRN BACH2 CECR2 OR13C8 CPLX1 TPX2 SLC5A12
DRC4 RGS9BP DOK1 UBE3C SLFN12L TMEM252 ABHD14A BPHL XPC LLGL1 IARS2 SLC30A4 POLD4 OR52B4 GPM6A PAQR8 ITGB1BP1 C2orf81 STARD5 AKR1B1 C9orf72 HTR4 AMN ZFP30 PIEZO1
COL27A1 ADPRM VAMP5 EEIG1 UBXN7 SEMA7A KLHL9 PDCL3 LRIF1 TIPARP GPAT4 CPNE1 RINL RDH14 TLR1 CPM LYPLA1 PAQR6 HDHD3 TMEM132C ANGPT4 ARID4B MICALL2 ZNF266 PSME3IP1
PLCE1 ADIPOR2 TMEM126B GLB1L3 NAP1L3 FAF2 COL2A1 SCGN MED18 BLOC1S6 MCM8 ODR4 ETFB CNTNAP2 IL17RE ADAM9 ATP6V1G2 ACBD4 CNN3 TRMT1L HDX DSCC1 FAM185A CDKN2B KRT6B
PDCL KBTBD11 IAH1 MYB AGO1 CXXC4 GTF2B SMARCD2 NR0B2 PSMB2 OR2B11 MEN1 OPTC FAM193A DDIT3 PDCD1 RUVBL2 ANTKMT CASQ1 WNT7B TUT1 GPC2 CADPS PPTC7 PRKRA
AGL CIB3 TMT1A HAPSTR1 RAB39B PTPRM GNB3 RNF128 F11R ANXA9 UQCR10 COX7B BACE1 MED19 IK ANKH MTUS1 GHSR RUSF1 ZDHHC9 ATP5F1A PDE1C SEPTIN7 TCFL5 CCT7
CNPPD1 SQSTM1 EXOG RPL7L1 N4BP3 NFAT5 ZC3H12C ING1 ATRX PCID2 EGFLAM DCAF8 POPDC1 SLC12A5 SLC35B1 STOX1 PI4K2A EYA4 CLUH KITLG IHO1 PREP SEMA4A LRRC46 FBXO24
CLCA4 TRAP1 MCM6 PLA2G4F TAF15 KLC4 LRRC8C DMAC2L SOWAHB SLC22A4 AGBL2 MGAT4B TNFRSF10A ADCY4 SLC25A39 TLCD3B ABCA6 PRSS35 ADAMTSL3 HOXA5 WNT6 AGO3 OCIAD1 CIZ1 SPTAN1
ACTL7A GINS1 TDRD1 ACTBL2 AK4 NMRAL1 TBC1D23 NAP1L4 PDE7A ABTB2 PHLPP1 SNX14 THY1 SLC16A12 NLRP9 LOC101928991 CKAP5 CALCB SLC13A2 CISH PMEL NKAIN3 NFASC EMB PNN
WNK1 MARCHF11 NCR1 GTPBP8 PLEKHA2 DHDDS CTTNBP2NL COP1 NDUFAF7 DNAJC11 FAM161B LOC101929469 SLC18A2 CARMIL1 COPS3 LPAR6 SLC28A3 TNXB MBD2 ZNF354B SMAD6 MTHFD1 MYO10 METTL26 PFKFB2
MGMT KNOP1 PMM2 KCNMB1 MTSS1 IFTAP IDH3G EIF4A2 SP1 MAP3K4 PCGF2 TPO RGS5 OR4K5 ABCA1 NR1D2 CHRNB3 KIF5A TPI1 SLC20A1 IGF1R FOXN4 TICRR ACYP1 YIF1B
SYCE1 PHKG2 ZNF711 TOM1L2 TYW1 TUBA3E NRBP1 FAM170A PYCR2 PKN3 TCIRG1 NR1I2 ARL14EP METTL5 ZNF182 MTREX SCAND1 EID1 PSMA8 GYS1 REPS2 MIGA1 TBX21 PSMD7 JRKL
NFATC3 NAIF1 OAT IDUA PPARD GDPD3 ACTG1 SLC16A1 KCNC2 BCL2A1 RPS6KA1 SCNM1 SOS2 WWP1 ZMYND19 ELAC2 ZCCHC2 CLSTN2 FBXO33 ONECUT2 BRDT SENP8 EEA1 PPP1R14A STX8
WDR72 ADISSP PCDHB11 VMP1 TSPAN11 MVD IDH3B CCR4 UEVLD RPL15 MVB12B RABAC1 SNPH CPXM1 RUFY2 STK25 SH2D1B DRG1 HSPA4 ATIC MCCC1 HSP90B1 STXBP3 DMAP1 ZFP82
IWS1 RRAGC PRKN BACC1 RBM15B METTL1 RBPJ PM20D1 DNAJC25 SUCLG1 ZRANB1 MROH1 LIG4 GSDME SLC35D2 ZNF639 RND3 CHGB MLPH HCCS ABCA4 CFAP43 OFD1 MRFAP1 BTLA
TMEM71 MIX23 PUS3 TMPRSS3 COLEC11 ANXA6 ARFIP2 SPAG11B CPSF4L FBXW5 NFE2L3 PLIN3 RTKN2 VANGL1 TIMM13 IL15RA GHITM RAD50 CXCL3 TSGA13 ZFP1 TAFAZZIN FBXL5 ZNF169 GEMIN5
EIF3K RPP25 ORAI2 MAP3K11 NARS1 ESRRG UBR1 PDIA6 PHF8 DAND5 PDCD2 TTC9C PSAT1 CRBN ACSL6 CD36 PCGF3 NUDT18 MTERF2 NUP133 TMEM95 NAPSA HADHA ADCK5 C8orf82
AGAP3 PSAPL1 MXD1 RDH16 SIAH1 COX4I1 ST6GAL2 LARP4 HOPX RRP1B CLEC1A BICD1 ADAM15 ADAD2 CCDC97 BSDC1 HERC4 PADI2 NEU1 BLTP3A IGF2R DUSP10 ATP2A2 VHL TMEM192
PSMG1 BICDL1 FRMD4B PHIP RAB22A NOM1 IL11RA PTCHD1 WDR59 ACADL FBLN2 ANKRD34B MIA3 NUP98 TIRAP RORA POM121L2 ZNF407 PIK3AP1 BMS1 ACSS2 TXNDC17 TAS2R40 CDC42BPB SNAPC3
ASB14 SLC30A5 TSPAN17 TCP11L1 SLC71A1 CCSER1 COX17 SYNPO2L DIP2C BIN3 SIRT2 OTX1 FAM53C FOXJ1 CHCHD3 SLC25A40 NR2E3 DYRK1B ARHGAP21 STRN3 COX5A SNX32 RNF103 KLK6 NPC1
TM7SF3 EHMT1 CGNL1 ABCC2 SLC26A1 NOC2L SYNE1 ARHGEF10L LTC4S VPS4B UBE2D3 MVB12A RTEL1 EFS SPRR3 FBXL17 DHX35 UGGT1 NUDCD1 CCDC61 KIF13A LSM1 GARIN5A P2RX4 TRIM56
CLVS1 IMPA1 CEP68 SLC15A5 MYADML2 CLEC10A SNW1 PDE3A TSC22D3 IBA57 GGCX MSS51 HAUS2 TRMU GOLIM4 TMEM238 ATG3 EHD3 RLIM HIF1A CENPC MAP7D1 BYSL EOGT HEATR5B
ZFP91 AKTIP PUSL1 FGF18 JADE3 POU2F3 DISP1 RNF111 TLNRD1 FAM135A ASIC4 TAF11 POLR1F WNT8B CCDC90B DENND6A ELF3 RTRAF CDR2L DNM1 CLDN11 VAPB BCLAF3 FASTKD2 FBXL18
VEPH1 TRAF3 CORO1B PTPRC UBN2 CLEC4D ABI1 IGDCC4 HR TMEM33 EIF3E GFRA3 NUP54 GART DYTN TAS2R38 VEGFB MAP1B ITPR3 DDX55 ZNF23 UBA1 NFATC2 SAXO4 EFNA4
KIAA0930 GAB1 ABCB9 COPS5 GBE1 USP54 MYPOP SLC5A1 HCN4 FAM216B COL8A1 BBX PTRH1 ZNF704 MAPKAPK3 NDUFB5 GSR IL10 CYTH1 HIPK1 ACOT13 POLR1C CPNE3 EPG5 NTN4
WFIKKN1 SNX19 ZPBP UBE4A FAM117B MRE11 AWAT2 SLC12A4 RPS4Y1 RPRD1B POLA1 MTA3 MUS81 ACTR1A TBCE ADGRA3 UBXN1 PAF1 CABYR PAX2 WDTC1 CEP120 OR10J5 DDRGK1 ASL
VSTM4 ASCC1 CLDN22 ANXA11 ERC1 FPGS ROS1 HUS1B KCNJ10 HIPK3 ZBTB41 TRPM2 MYO1D SCAP KCP FASTK PCDHB15 VWA8 RUSC1 CLTA CST8 GFER MAP4K5 EIF3J ENTREP1
LYRM4 RBM27 DDX10 TPRKB ZMAT4 NAALADL1 SMC2 HMBOX1 TAS2R13 UFSP2 SEC31A PAX3 RALGAPA2 RPS17 QRICH2 ACSM2A BRWD1 SPX PLCL1 SCAF11 CRYGS ZMYM2 PROM2 MPC2 SMIM5
LMLN NFIB TIMM10 ST8SIA1 C17orf75 NIPAL4 ARHGEF10 DPYSL2 UROD CNIH2 ECI1 QNG1 KLHDC9 TNKS2 RBPJL CLPB RALB BBC3 MOSPD2 GSS LRP8 HPF1 ETFDH C22orf23
